Organism: Homo sapiens
Source: miEAA, miRPathDB GO Cellular component mature

microRNAs (2):
- hsa-miR-124-3p
- hsa-miR-145-5p

microRNA set: slit diaphragm
